Gene set: PMC3201689__F1
Species: Homo sapiens
Database: Harmonizome dataset PFOCR Pathway Figure Associations 2024
Description: Diagram illustrating the DNA base excision repair (BER) pathway (Pathway Figure Optical Character Recognition, )
Study: PMC3201689
Link: https://pfocr.wikipathways.org/figures/PMC3201689__F1.html
Set type: pathway
Association: protein-pathway associations extracted from figures in published literature
Measurement: association by literature curation

Genes (7):
AGT, APEX1, FEN1, LIG1, LIG3, POLB, XRCC1
